Gene set: p0018
Species: Homo sapiens
Database: Harmonizome dataset GeneRIF Biological Term Annotations
Set type: biological term
Association: gene-biological term associations from literature-supported statements describing functions of genes
Measurement: association by literature curation

Genes (8):
GNAS IL18 IL1RN NRAS PON1 PRKDC XRCC5 XRCC6
